Organism: Rattus norvegicus
Source: miEAA, miRBase Seed family mature

microRNAs (2):
- rno-miR-214-3p
- rno-miR-761

microRNA set: CAGCAGG
